Organism: Homo sapiens
Source: Enrichr library DepMap CRISPR GeneDependency CellLines 2023
Set type: genes whose CRISPR knockout reduces the fitness of a cancer cell line
Resource: https://depmap.org/

Genes (243):
APH1A, EFR3A, BARD1, EXOC8, ITGA7, MARCHF5, HIPK1, TSACC, RNF168, SCG5, SCGB2A1, GLRX5, NDUFB4, PROCA1, BRD1, HSBP1, RABL2A, BNIP3, SOWAHC, RPL41, SETD5, IGF2BP2, ZNF491, NFE2L2, SLC25A5,
OR4K1, OR1E2, FOXO3B, LLPH, UBA5, ATP5MK, MRPL9, SEPSECS, COG4, RSRC2, RGP1, TSLIG3C, SSBP1, SVBP, MRPL50, PTBP1, ASB6, SHROOM1, CHAT, LST1, CNOT6L, TUFM, TRIM46, GOT2, SEPHS2,
WWTR1, DAZL, HOXB5, SDHB, MZT2A, FANCF, MYB, MGAT1, LRFN3, BRAT1, PLAC9, SDHAF1, PDSS1, NISCH, LTB4R, KCNA7, ERAL1, TOX4, CSH2, PIK3CA, UGP2, AKTIP, KRAS, H3C1, XAGE3,
MANBAL, PTH2, MRPL1, CITED4, ARHGAP11A, ASCC3, CATSPER1, NUPR2, CERS2, NUP35, BTBD9, CEP85, NPB, HAO2, GTSE1, PTK2, H1-2, CDC25B, FAF2, ATP5MG, MRPL24, ESYT1, EEFSEC, ZFAND5, SH3BP5L,
HAP1, H2AC25, UBE2Z, ZRANB2, PPP1R1A, FKBP1A, PTGES3, PPP6C, PTMS, LSM12, NUTM2A, BET1, MT1X, PDCD5, SPICE1, RANBP1, ALG5, HJV, MT2A, FRS2, ARHGEF5, MRPL14, USE1, TNPO1, RNF123,
THRAP3, CIRSR, CHTF18, PKN2, UXS1, METTL15, RHOF, H2BC26, DEFB129, OR4C46, PNKP, BTRC, HOXD13, KLF5, CCDC43, COX4I1, ATP23, DPH6, SSX5, FPGS, NUFIP2, KIAA1143, SOX2, CKS2, PYURF,
ISLR2, NME2, ADRM1, BMPR1A, RCC1L, SAMD4B, LTF, AHNAK, ZNF622, KCNE3, RSAD1, CXXC1, ZBTB7A, PDCD6IP, RHOA, MYBL2, RELA, PREPL, BLTP2, RARS2, OR2V1, SMARCA4, LSM14A, WDR73, AMY2A,
RDM1, GCSH, FAM229A, IDH3A, UNC50, LRRC37A3, FAM50A, ZNF706, TAF1D, NSMCE1, NFKBIE, BCL9, ALDOC, YEATS2, SLC25A38, TLN1, BOLA3, TACC3, OR2A14, SETDB1, ITGAV, FLII, SETD2, C1QBP, GFOD2,
PRORP, LEMD2, EPC1, RNF40, SINHCAF, CLK2, GPX8, TMEM167A, ATP2B1, NUDT16L1, COA5, SLC38A2, COX6C, MPV17L2, STK3, RAB11A, FERMT2, CTXN1, PARS2, LAMTOR4, CIAO2A, OBSL1, PLAAT5, TADA2A, BRCA1,
ARPC2, NPAS4, MRPS6, USP18, B4GALT3, DUXA, REV3L, OR1D5, ZNF486, MEIOC, LCE3A, KLF16, VCL, RSPH9, SHC3, BMF, FAM91A1, ITGB5

Gene list: J82
